TG(20:1(11Z)/22:4(7Z,10Z,13Z,16Z)/20:2n6)
Homo sapiens, Harmonizome dataset HMDB Metabolites of Enzymes

Link: http://www.hmdb.ca/metabolites/HMDB50705
Set type: metabolite
Association: protein-metabolite associations by manual literature curation
Measurement: association by literature curation

Genes (34):
- APOA1 (apolipoprotein A1)
- APOA4 (apolipoprotein A4)
- APOA5 (apolipoprotein A5)
- APOB (apolipoprotein B)
- APOC3 (apolipoprotein C3)
- APOE (apolipoprotein E)
- CD36 (CD36 molecule (CD36 blood group))
- CEL (carboxyl ester lipase)
- CES1 (carboxylesterase 1)
- CETP (cholesteryl ester transfer protein)
- CPT1A (carnitine palmitoyltransferase 1A)
- CPT1B (carnitine palmitoyltransferase 1B)
- CPT2 (carnitine palmitoyltransferase 2)
- DGAT1 (diacylglycerol O-acyltransferase 1)
- DGAT2 (diacylglycerol O-acyltransferase 2)
- LIPA (lipase A, lysosomal acid type)
- LIPC (lipase C, hepatic type)
- LIPE (lipase E, hormone sensitive type)
- LIPF (lipase F, gastric type)
- LIPG (lipase G, endothelial type)
- LPL (lipoprotein lipase)
- MGLL (monoglyceride lipase)
- MOGAT1 (monoacylglycerol O-acyltransferase 1)
- MOGAT2 (monoacylglycerol O-acyltransferase 2)
- MOGAT3 (monoacylglycerol O-acyltransferase 3)
- MTTP (microsomal triglyceride transfer protein)
- P4HB (prolyl 4-hydroxylase subunit beta)
- PLB1 (phospholipase B1)
- PNLIP (pancreatic lipase)
- PNLIPRP1 (pancreatic lipase related protein 1)
- PNLIPRP2 (pancreatic lipase related protein 2 (gene/pseudogene))
- PNPLA3 (patatin like domain 3, 1-acylglycerol-3-phosphate O-acyltransferase)
- PNPLA4 (patatin like domain 4, phospholipase and triacylglycerol lipase)
- SLC27A1 (solute carrier family 27 member 1)
